Organism: Homo sapiens
Source: Harmonizome dataset GeneRIF Biological Term Annotations
Set type: biological term
Association: gene-biological term associations from literature-supported statements describing functions of genes
Measurement: association by literature curation

Genes (22):
- MMP9 (matrix metallopeptidase 9)
- PTEN (phosphatase and tensin homolog)
- PTGS2 (prostaglandin-endoperoxide synthase 2)
- CD36 (CD36 molecule (CD36 blood group))
- MIR21 (microRNA 21)
- P2RY2 (purinergic receptor P2Y2)
- TGFB1 (transforming growth factor beta 1)
- WNT5B (Wnt family member 5B)
- TNFSF10 (TNF superfamily member 10)
- TP53 (tumor protein p53)
- CASP3 (caspase 3)
- WNT5A (Wnt family member 5A)
- RORC (RAR related orphan receptor C)
- MAPK14 (mitogen-activated protein kinase 14)
- STAT3 (signal transducer and activator of transcription 3)
- MAPK8 (mitogen-activated protein kinase 8)
- CTNNB1 (catenin beta 1)
- CSK (C-terminal Src kinase)
- BRAF (B-Raf proto-oncogene, serine/threonine kinase)
- MMP2 (matrix metallopeptidase 2)
- APP (amyloid beta precursor protein)
- PDCD4 (programmed cell death 4)

Set: ursolic
